Organism: Homo sapiens
Source: Human Phenotype Ontology gene annotations

Genes with this phenotype in their diseases (3):
- GAN (gigaxonin): Giant axonal neuropathy (ORPHA:643, very frequent)
- PLA2G6 (phospholipase A2 group VI): PLA2G6-related neurodegeneration, infantile-onset (ORPHA:35069, frequent)
- SETX (senataxin): amyotrophic lateral sclerosis type 4 (OMIM:602433)

Phenotype: Diffuse axonal swelling
Identifier: HP:0003405
Parent terms: is a Abnormal peripheral nervous system morphology
